Organism: Homo sapiens
Source: ChEA3 tissue library, osteoblast
Content: genes co-expressed with the factor in samples of this tissue

Co-expressed genes (300):
TRIM36 HTR1B SERTAD4BP TSPAN15 OR51E1 KRT7 RPE65 MCAM CASZ1 SYT16 AFAP1L1 TRAV39 SLC30A3 ENTPD1 RP11-95M15.2 BFSP1 CSPG4P13 HNRNPA3P6 DSG2 HACD1 PACSIN3 RAC3 GIPC3 AC003002.4 EPPK1
SHC4 PDLIM3 SCP2D1 KRTAP6-1 SERPINA5 PCDH20 MYH11 RPL29P33 ATP2B2 C3orf70 MSRB1 AFAP1L2 JPH2 EXOC3L2 B3GALT2 TNMD MMP26 TEX15 LYVE1 ITGA1 CHRM3 ACTG2 GGACT AC129492.1 RAB32
WFDC1 PLCB2 ST6GAL2 SEL1L2 PARD6G MARCHF9 NOP10 KIF17 AL031664.1 APBA2 R3HCC1 FBLL1 HMGN2P19 LAMP3 DPH3 HES4 DNM1P34 KRT8 YBX3P1 MYL12A TLL1 SLC13A5 MDFI ACAN TRPC6
LIMD2 PDE6B PMAIP1 ITGB4 ST7 KIT RNF113A NRARP FREM3 RNF152 FAHD2B FLT1 ITM2C GLP2R CDH8 ALOX5AP CDC34 NUDCD1 DLX1 PDLIM1 PPP1R14A KCNMB1 PURG ISYNA1 CCDC107
GLRA4 F12 ZNF22 NHERF1 AP1S2 IPCEF1 COL4A1 TM6SF1 LRRN4 ZNF232 ZCCHC10 P2RX6P GMFG SRA1 RP11-89K11.1 MYOCD IGF2BP1 MOCS1 DYSF NUDT16L1 CSPG4 HEYL NMU FAM86B2 ULK4P1
RGS14 ILK S100A3 STK25P1 CCDC28B VPS72 COL4A6 UGT2A1 AC087650.1 STK10 GPR26 GRK6 SHLD1 FKBP1B TMEM223 DBNDD2 COMMD7 PPIAP29 PEX11G COX4I2 DUX4L26 PHLDA2 RP11-359E7.3 CRIP2 ADGRL3
MYL6 IFITM5 OACYLP RRP36 PCDH7 ZFP42 RPL15P3 TSPAN12 RPS6KB2 GPSM3 CHMP4C HMGN1P13 PELI1 SH2D5 SH2D3C ANXA6 RASGRP2 FZD9 CIB2 CTD-2544L4.1 RABEPK TRIM71 BLVRA COMMD10 OVCA2
STARD4 SPOP CACNA1H CLTA ASB2 LIN52 SP8 TFAP2B SLCO1C1 MRPL9 SFRP2 HES5 CORO1B LAPTM4B RP11-190G13.4 MPP7 COL18A1 CALY CNN1 RP11-162O14.1 RP11-162O14.2 PPIL1 ETFA SPINK5 CHAT
STYXL1 RP11-44N17.2 ARHGDIB ABHD6 RPS26 EIF4E2 LENG1 SMARCB1 PYM1 NME2 GCNT2P1 MVB12A TRAPPC2B CTD-2319I12.10 APOOP5 GP1BB NPY1R DCAF8L2 CACNA2D4 RP11-550F7.1 ORMDL2 ENPEP FH YARS2 RPL12P42
KRTAP7-1 PDE3A MRPS7 MED15P8 RPS2P7 CLUHP4 GFUS UBAC1 CTD-2192J16.15 ENDOG MAP3K9 TPPP PDCL3 CSN1S1 CASP7 ZDHHC22 CERS4 ECE2 CLPP NDST3 THA1P MPND UBE2N PDHB NUBP1
SCO2 F2RL2 RASA4CP SDHAF4 PCDH1 MCRS1 DRC10 RPL13P12 GRPR RPL27 RP11-745A24.2 ABCG4 PDCL2 INKA1 KANK3 RP3-497J21.1 ARID5A KRT8P42 NRK TPPP3 SFT2D3 CD93 AC027682.1 TRIP4 COL4A2
PKIB DNM3 PREB HSD17B10 UBTD1 SCGB3A1 SPNS3 RPL7L1P8 PEX39 GTPBP6 CALCR CRIP1 CA4 STK32B KRTAP20-4 EBI3 FBLIM1 ANXA3 RTCB CCNQ TARBP2 FGFBP3 PAPPA CCNB1IP1 AP1S2P1

Transcription factor: GBX2 (gastrulation brain homeobox 2)
